SMAD4 21741376 ChIP-Seq EPCs Human
Homo sapiens, Enrichr library ChEA 2022

Study: PMID:21741376
Set type: target genes near binding peaks of a transcription factor in ChIP experiments
Resource: https://maayanlab.cloud/chea3/

Genes (1603):
ABCA1, ABCA12, ABCA8, ABCB5, ABCC12, ABCC4, ABCD2, ABCD3, ABHD12B, ABHD2, ABL2, ABLIM2, ABR, ABTB2, ACADS, ACAP2, ACBD3, ACP2, ACTB, ACTL9, ACTN4, ADAM23, ADAM28, ADAMTS8, ADAR,
ADCK1, ADCY2, ADCY5, ADD1, ADM, ADNP, ADORA2A, ADORA2B, ADPRH, ADRA2C, AFAP1, AFAP1L2, AFTPH, AGBL2, AGBL4, AGL, AGR2, AGTPBP1, AGTR2, AIFM2, AJAP1, AK5, AKAP5, AKR1C4, AKR1E2,
ALDH1B1, ALDH1L1, ALDH3A1, ALDH6A1, ALG8, ALK, ALOX5AP, ALPL, ALS2, AMBN, AMDHD1, AMFR, AMMECR1L, AMOTL1, AMPH, ANGPT1, ANGPT2, ANGPTL4, ANKFY1, ANKMY1, ANKRD29, ANKRD31, ANKRD36B, ANKRD45, ANKRD49,
ANKRD50, ANKRD55, ANKRD9, ANLN, ANP32E, ANPEP, ANTXR1, ANXA13, ANXA4, ANXA5, AOAH, AP1S2, AP1S3, AP2A1, APC, APCDD1L, APCS, APOA1, APOA4, APOBEC1, APOBEC4, APOC2, APOL2, APOL3, APP,
ARFGEF2, ARHGAP11B, ARHGAP17, ARHGAP18, ARHGAP20, ARHGAP31, ARHGAP32, ARHGEF10L, ARHGEF3, ARL10, ARL15, ARL17B, ARL5A, ARMC8, ARPC3, ARSB, ARSD, ASAH2, ASAP3, ASB16, ASB2, ASCL4, ASPA, ASPHD2, ASTN2,
ATF3, ATG10, ATG2B, ATIC, ATL2, ATL3, ATOH8, ATP13A5, ATP2B3, ATP6V1A, ATP6V1E1, ATP6V1G3, ATP8B2, ATR, ATXN7L1, AVEN, AVPR1A, AWAT2, B3GAT1, B3GAT3, B3GNT2, B3GNT7, BACH2, BAG3, BAG4,
BAMBI, BANP, BAZ1B, BBS7, BCAR3, BCL10, BCL11A, BCL11B, BCORL1, BEND3, BEND6, BEST3, BEST4, BHLHE22, BHLHE40, BIRC5, BLM, BMP2, BMP2K, BMPER, BMS1, BNIP3, BOC, BRIP1, BRMS1L,
BTBD1, BTBD3, BTG2, C1QA, C1QL2, C1S, C2CD4D, C8A, CA14, CA5A, CABIN1, CABLES1, CABP7, CACHD1, CACNA1D, CACNA1E, CACNG2, CACNG4, CADM1, CALB1, CALCR, CAP2, CAPN14, CAPZB, CARD10,
CASKIN2, CASQ2, CBFA2T2, CBR4, CCDC125, CCDC150, CCDC25, CCDC38, CCDC77, CCDC90B, CCDC92, CCDC93, CCK, CCM2, CCNG1, CCNL1, CCR4, CCR5, CCRL2, CD1B, CD1D, CD58, CD70, CD86, CD9,
CD93, CDC14B, CDC42, CDC42EP3, CDC50B, CDCA7L, CDH11, CDH13, CDH7, CDK15, CDK19, CDK2AP2, CDKAL1, CDKL1, CDKN3, CDON, CDRT15, CDRT4, CDYL2, CELA1, CELA2B, CELA3A, CENPN, CENPO, CEP164,
CEP57, CEP63, CEP70, CEP78, CEPT1, CER1, CES1, CETN1, CHADL, CHD6, CHD8, CHI3L1, CHIT1, CHL1, CHN2, CHRNB3, CHST11, CHST3, CHST9, CHURC1, CKM, CLCNKB, CLDN14, CLDN17, CLDN22,
CLDN23, CLEC16A, CLEC2L, CLEC4C, CLIC6, CLINT1, CLPB, CLVS1, CLVS2, CMIP, CMKLR1, CMTM2, CMTM7, CNGA4, CNNM1, CNOT4, COG2, COL15A1, COL21A1, COL22A1, COL3A1, COL5A2, COLEC11, COMMD1, COMMD9,
CORO1C, COX11, COXFA4L2, CPA3, CPO, CPT2, CPVL, CPZ, CR2, CRADD, CREB1, CREBL2, CRHR1, CRIPTO, CRKL, CRYAA, CRYBB3, CSF3R, CSNK1E, CSNK2A1, CST2, CST7, CTLA4, CTR9, CTSE,
CTSW, CTTN, CTTNBP2NL, CTXN3, CUBN, CUEDC1, CWC15, CWC27, CXCR5, CYB5R5, CYP27C1, CYP2C9, CYP39A1, DAOA, DAPL1, DCC, DCK, DCTD, DCTN6, DDAH1, DDIT4, DDO, DDR1, DDX17, DDX54,
DDX6, DECR2, DEFB110, DEFB115, DEGS2, DEPDC7, DEXI, DGKH, DHCR7, DHRS3, DHX9, DIS3, DISP1, DLC1, DLG1, DLX1, DMBX1, DNAH10, DNAH12, DNAH14, DNAH9, DNAJB7, DNAJB8, DNAJC7, DNLZ,
DNTT, DOCK2, DOCK9, DPCD, DPP10, DPYS, DRC11, DRD1, DRD5, DUSP1, DUSP14, DUSP16, DUSP4, DUSP5, DUT, DYNC1H1, DYNLT1, DYRK2, DZIP1, E2F3, E2F6, EARS2, EBF2, ECSCR, EDEM3,
EED, EEPD1, EFCAB5, EFNA4, EGFLAM, EHF, EID3, EIF1B, EIF2B2, EIF2B3, EIF2S1, EIF3I, EIF4A2, EIF4E, EIF4ENIF1, EIF4G3, ELMO2, ELP2, EMCN, EMILIN2, EML1, EMP1, EMP2, EMX2, ENC1,
ENO1, ENOX1, ENPP6, EOMES, EPHA10, EPHA4, EPHA7, EPHA8, EPHB1, EPHB4, EPOR, EPSTI1, ERCC3, ERI1, ERI3, ERICH1, ERRFI1, ESAM, ESR1, ESR2, ESYT2, ETNK1, ETV5, ETV7, EXOC1,
EXOC6, EXOSC9, EYA1, FA2H, FABP5, FAHD2B, FAM107B, FAM114A2, FAM149B1, FAM153B, FAM163A, FAM167A, FAM171A1, FAM181A, FAM184A, FAM199X, FAM20A, FAM3C, FAM8A1, FAM90A1, FARP1, FASTKD2, FBLN1, FBLN2, FBN1,
FBXO28, FBXW4, FBXW7, FCER1A, FCGR2C, FDX1, FEV, FFAR3, FGF1, FGF12, FGF14, FGF8, FGFR2, FGGY, FHAD1, FIGNL1, FILIP1, FIP1L1, FIS1, FKBP10, FKBP15, FLI1, FLNB, FLRT1, FLRT3,
FMO2, FNBP1L, FOSL2, FOXB2, FOXC1, FOXF1, FOXI1, FOXI2, FOXN2, FOXQ1, FPR1, FRAS1, FRMD1, FRMD4A, FRMPD2, FRS2, FRY, FSCB, FSHR, FSTL4, FUBP1, FXYD2, FZD10, FZD7, FZD8,
GABRA6, GABRB1, GABRG1, GABRG3, GAD2, GADD45B, GALK1, GALNT1, GALNT14, GALNT2, GAN, GARNL3, GATA3, GATA4, GATA6, GBP1, GCA, GCKR, GDF11, GGTLC2, GJA1, GJA10, GLB1L2, GLCCI1, GLG1,
GLIPR2, GLS, GLT6D1, GMCL1, GMEB2, GNA12, GNAL, GNAQ, GNAT3, GOLGA1, GOLGA7, GOLGA7B, GOT1, GOT2, GPATCH1, GPATCH8, GPCPD1, GPR135, GPR19, GPR39, GPR45, GPR65, GPR83, GPR88, GPRC5D,
GPSM1, GRAMD4, GRIA1, GRIK3, GRIN1, GRM4, GRPR, GRTP1, GSDMC, GSTM3, GSTO2, GTF2E1, GTF2H1, GTF2H2C, GTF3C1, GTPBP4, GTSF1L, GYPB, HAAO, HABP2, HABP4, HAND1, HAPLN3, HAUS1, HAUS3,
HCCS, HDAC1, HDAC6, HDAC7, HEATR6, HECTD1, HEG1, HELB, HES1, HEXB, HFE, HGD, HHLA2, HIVEP3, HLF, HMG20A, HMGB1, HMGCR, HMMR, HNF4A, HOXA1, HOXD1, HPGDS, HS3ST2, HS3ST3A1,
HS3ST3B1, HS6ST1, HSD17B4, HSDL2, HSF5, HSH2D, HSPA1B, HTR1A, HTRA3, IARS2, ICOS, ID2, ID4, IDH2, IDS, IER3IP1, IFIT3, IFNG, IFT80, IGF2BP1, IGFBPL1, IL12B, IL12RB2, IL17C, IL17RD,
IL18BP, IL19, IL22RA2, IL6, IL6R, IL9, ILF3, IMMP2L, ING2, INO80C, INPP5F, INSIG1, INSIG2, INSM2, IPMK, IPO5, IPO9, IQCE, IQCF6, IQCH, IQCJ, IQGAP1, IQGAP2, IQSEC1, IREB2,
IRF6, IRS2, IRX3, ISL1, ISM1, ISM2, ITGA11, ITGA9, ITGAX, ITGB3BP, ITIH5, ITLN1, ITPKB, ITPR3, ITSN2, JAK1, JAKMIP1, JPH1, JUN, KBTBD7, KCMF1, KCNA1, KCNAB1, KCND2, KCNH1,
KCNH8, KCNIP2, KCNJ1, KCNJ15, KCNJ6, KCNK12, KCNK17, KCNK9, KCNMA1, KCNN2, KCNT1, KCNV2, KCTD1, KCTD21, KDM4C, KHDRBS3, KIAA0232, KIAA1755, KIF25, KIF26B, KIF27, KIF2B, KISS1, KLF10, KLF17,
KLF6, KLF7, KLHDC7A, KLHL29, KLHL35, KLHL8, KLRC1, KNTC1, KPNA4, KPNB1, KPRP, KRT24, KRT25, KRT37, KYNU, LAD1, LAMA1, LAMA2, LAMA4, LAMB1, LCT, LDB2, LDLRAD1, LDLRAD2, LDLRAP1,
LEPROTL1, LGALS3BP, LGR6, LGTN, LHFPL1, LHX8, LIFR, LIMS3, LIPI, LNP1, LOXL4, LPIN1, LRFN3, LRIG2, LRP12, LRRC30, LRRC37A, LRRC41, LRRC4B, LRRC66, LRRC8B, LRTM1, LSM3, LTV1, LY75,
LYRM2, LYZL2, LZTS1, MAB21L2, MAD2L1, MAN2A1, MANBAL, MANEA, MAP2K1, MAP3K14, MAP3K9, MAP4K4, MAP6D1, MAP7, MAP7D1, MAPK1, MAPK9, MAPKAP1, MAPKAPK3, MARCKS, MARCO, MATN2, MAX, MBNL3, MBOAT2,
MC2R, MCFD2, MCM5, MCM6, MDFI, ME3, MED6, MEGF10, MEI1, MEIS1, MEIS2, MEOX1, METTL2A, METTL2B, MFAP3, MFGE8, MFHAS1, MFN2, MFSD1, MFSD6L, MGMT, MICAL2, MINPP1, MLF1, MLH3,
MMAB, MME, MMP19, MND1, MON2, MORN3, MPPED1, MPRIP, MREG, MRPL15, MRPL48, MRPS25, MSGN1, MSL2, MSR1, MSX2, MTA3, MTHFD1L, MTIF3, MTMR12, MTX2, MUSK, MX2, MXI1, MXRA5,
MYC, MYCT1, MYLIP, MYO10, MYO16, MYO3B, MYO7A, MYOCD, MYOF, MYOM1, MYOM3, MYOT, MYSM1, N4BP2L2, NAMPT, NANOG, NARS2, NAT10, NAV1, NBL1, NBPF1, NCAM1, NCEH1, NCF2, NCKAP1,
NCOA1, NCOA2, NCOA5, NCS1, NDFIP1, NDRG1, NDRG3, NEBL, NEDD4, NEIL2, NEK1, NENF, NET1, NETO1, NEURL1B, NF1, NFAM1, NFE2L3, NFIC, NFKB1, NFRKB, NGF, NHS, NINJ2, NKD2,
NKX6-2, NLGN1, NLRC5, NLRP1, NLRP5, NMUR2, NONO, NOSTRIN, NPEPPS, NPFFR2, NPM2, NPVF, NQO1, NR2F2, NR5A1, NRP1, NRP2, NSMAF, NT5C1A, NT5C1B, NTN1, NUB1, NUDCD1, NUDT18, NUFIP1,
NUMB, NUP160, NUS1, NXN, NXNL2, NXPH4, OAZ2, OLFML1, OLFML2B, OLIG2, OMG, ONECUT2, OPA3, OPN5, OPRK1, OPTN, OR13D1, OR1L3, OR4E2, OR4Q3, OR51B5, OR52E2, OR6C68, OR9G4, OSBPL9,
OSTN, OVCH1, OVOL2, OXGR1, OXTR, P2RY14, P2RY6, P4HA1, P4HTM, PAFAH2, PALMD, PAPOLB, PAPSS2, PARD3, PARD6B, PARP12, PAWR, PAX1, PAX2, PAX6, PAX7, PBOV1, PBX1, PCDH1, PCDH19,
PCDHAC2, PCF11, PCGF2, PCNP, PCSK9, PDE1A, PDGFRA, PDHA2, PDHB, PDHX, PDIA6, PDLIM1, PDP1, PDYN, PDZD8, PDZRN3, PDZRN4, PECR, PELI2, PEMT, PEX5, PFKL, PGBD4, PGBD5, PHACTR3,
PHEX, PHF20, PHTF2, PI4K2B, PICALM, PIK3R2, PIK3R5, PILRA, PIRT, PKDCC, PKHD1L1, PKN2, PKP1, PLA1A, PLA2G6, PLAGL1, PLCE1, PLCG2, PLCXD3, PLD1, PLD6, PLEKHM2, PLEKHO2, PLK4, PLXNA1,
PNLIPRP2, PNMA1, PNOC, PNPLA1, PNPO, POC5, POLR1D, POSTN, POTED, POU2AF1, POU3F2, POU5F1B, PPARD, PPDPF, PPIB, PPM1B, PPM1H, PPP1CC, PPP1R3A, PPP1R3B, PPP2R2D, PPP2R5A, PPP2R5E, PPP3CA, PPP3CB,
PPRC1, PRDM1, PRDM12, PRDM16, PRELID2, PRF1, PRICKLE2, PRIMA1, PRKAA2, PRKAG2, PRKCQ, PRLR, PRMT8, PRNP, PRPF38A, PRPS1, PRR11, PRR16, PRR5L, PRSS1, PRSS55, PRTFDC1, PSG6, PSG7, PSKH2,
PSMA3, PSMA6, PSMA8, PSMD6, PSRC1, PTCHD1, PTGDR, PTGIS, PTN, PTPMT1, PTPN5, PTPRC, PTPRD, PTPRM, PTPRR, PTPRS, PTS, PUS10, PXK, PXT1, PYGL, PYHIN1, R3HDM2, RAB27A, RAB2A,
RAB35, RAB3A, RAB3IP, RAB4A, RAB6A, RAB7A, RABGEF1, RAD51C, RAF1, RALBP1, RALGAPA1, RANGRF, RAPGEF1, RAPH1, RAPSN, RARB, RASAL1, RASSF10, RASSF2, RAX, RBM19, RBM20, RBM4, RBM46, RBMXL1,
RBPJL, RCN2, RD3, REEP3, REPS1, REPS2, RERE, RERG, RETNLB, REV1, REXO2, RFX4, RFX7, RGMB, RGN, RGPD3, RGPD4, RGPD5, RGPD8, RGS16, RGS4, RGS7, RGSL1, RHBDF2, RHOBTB3,
RIC3, RIC8B, RIMBP3B, RIMBP3C, RIMS4, RIN3, RIT2, RNASEL, RNF103, RNF144A, RNF157, RNF214, RNF32, RNF44, RNF7, RNFT1, RORA, RP1, RP1L1, RPA1, RPL22L1, RPL31, RPL38, RPN2, RPS24,
RPS6KA3, RRBP1, RREB1, RSPO4, RSRC1, RTN4, RTN4RL1, RUNX3, RUSC2, RWDD3, RXRA, RXRG, SACM1L, SACS, SALL1, SAMD11, SAMD12, SAMHD1, SASS6, SBF2, SCAMP1, SCAND1, SCAPER, SCARA5, SCGB1D2,
SCGB2A1, SCLT1, SCOC, SDR42E1, SDS, SEC14L4, SEC31A, SEMA3A, SEMA3D, SEMA4D, SEPSECS, SERBP1, SERINC2, SERINC5, SERP1, SERPINA4, SERPINA5, SERPINA6, SERPINB9, SERPINC1, SESN1, SETBP1, SETD3, SEZ6L, SFPQ,
SFRP1, SFRP5, SGPP2, SH2D4A, SH3BGR, SH3BP5, SH3GL3, SH3GLB1, SH3PXD2A, SH3TC2, SHANK2, SHB, SHCBP1, SHE, SHISA4, SHQ1, SIDT2, SIGLEC15, SIX3, SLAMF7, SLC12A5, SLC13A3, SLC15A1, SLC1A1, SLC22A2,
SLC22A23, SLC22A3, SLC24A2, SLC25A12, SLC25A28, SLC25A30, SLC25A37, SLC26A7, SLC28A3, SLC29A3, SLC30A1, SLC30A7, SLC35F1, SLC35H1, SLC36A2, SLC39A10, SLC39A3, SLC40A1, SLC44A3, SLC46A1, SLC47A1, SLC4A5, SLC4A8, SLC5A12, SLC6A1,
SLC6A9, SLC7A1, SLC7A13, SLC7A5, SLC7A8, SLC8A3, SLC9A4, SLCO3A1, SLFN12, SLFN12L, SLITRK6, SMAD2, SMAD3, SMAD7, SMAP1, SMARCD3, SMNDC1, SMOX, SMURF2, SMYD2, SNAI2, SNAPC5, SNRNP48, SNTN, SNX18,
SNX19, SNX29, SNX7, SNX9, SOCS6, SOD3, SOHLH1, SORCS1, SORCS2, SORD, SOX17, SOX21, SOX9, SP7, SPATA12, SPATA2, SPATA9, SPOCK2, SPRED1, SPRR2A, SPRR4, SPRY4, SPSB1, SPTB, SPTY2D1,
SRA1, SRCIN1, SRD5A1, SREBF1, SRGAP1, SRGAP2, SRGAP3, SRL, SRPK2, SSH1, SSTR1, ST3GAL1, ST3GAL3, ST3GAL5, ST8SIA1, ST8SIA5, ST8SIA6, STAM, STAM2, STAR, STARD4, STARD5, STAT1, STIL, STK38,
STK38L, STOML3, STRADB, STT3B, STX16, STXBP1, STXBP5L, SULF2, SYCE1L, SYCE2, SYCP1, SYF2, SYN3, SYNE1, SYNGR4, SYNM, SYNPO, SYT1, SYT13, SYT14, SYT17, SYT2, SYT4, TACC1, TACR3,
TADA2A, TAF4B, TANC2, TARP, TAS2R1, TAS2R3, TBC1D14, TBC1D21, TBC1D5, TBC1D8B, TBCA, TBX15, TBX19, TBXAS1, TCEA3, TCEAL1, TCEAL4, TCEAL7, TCL1A, TDO2, TDRD5, TEAD1, TECTA, TEKT3, TERF2IP,
TES, TFAP2C, TFB1M, TFDP3, TFF2, TGFBR2, THAP9, THOC1, THRAP3, TIAM1, TIAM2, TIGIT, TIMELESS, TIMM10, TIMP3, TLE2, TLE6, TLN2, TM4SF1, TMC6, TMED5, TMEM116, TMEM117, TMEM131, TMEM144,
TMEM14C, TMEM167B, TMEM170B, TMEM183A, TMEM200B, TMEM212, TMEM217, TMEM233, TMEM25, TMEM40, TMEM62, TMEM63B, TMEM65, TMEM74, TMEM92, TMOD1, TMPRSS11A, TMPRSS2, TMPRSS4, TMSB15B, TMT1A, TNFAIP8, TNFRSF13B, TNFRSF19, TNFRSF21,
TNFRSF9, TNFSF14, TNNI1, TNP1, TNRC6C, TOX2, TOX3, TP53BP2, TP63, TRAF3IP2, TRAPPC2, TRIB1, TRIM13, TRIM32, TRIM42, TRIM62, TRIM66, TRIM73, TRIP4, TRMU, TRNAU1AP, TRPC4AP, TRPM1, TRPV4, TSC22D1,
TSEN2, TSHZ1, TSN, TSPAN13, TSPAN18, TSPAN9, TSR2, TTC1, TTC21A, TTC3, TTC39B, TTC39C, TTLL4, TUBGCP4, TUSC1, TUSC3, TWSG1, TXNDC16, TXNL4B, TXNRD1, TYW1, UBAP2, UBASH3B, UBB, UBE2E3,
UBE2F, UBE2L3, UBLCP1, UBR1, UBXN2B, UGGT1, ULK4, UMPS, UNC5C, UNK, UPP2, URGCP, USHBP1, USP2, USP37, USP46, UTP6, UTS2, UXS1, VAC14, VANGL1, VAT1L, VAX1, VDAC1, VDR,
VEGFA, VPS13C, VPS26B, VRK1, VRK3, VSIG10, VWA5A, VWA5B1, WDHD1, WDR26, WDR3, WFDC10B, WFDC13, WNK1, WNT16, WNT5B, WSB1, WSCD1, WSCD2, WT1, XKR5, XKR6, XPR1, YAP1, YLPM1,
YPEL5, YWHAZ, ZAN, ZAP70, ZBTB10, ZBTB17, ZBTB40, ZBTB44, ZBTB7B, ZBTB8A, ZC3H14, ZDHHC19, ZFAND3, ZFAND6, ZFPM2, ZFYVE21, ZHX2, ZIC3, ZNF146, ZNF174, ZNF182, ZNF217, ZNF281, ZNF284, ZNF32,
ZNF324, ZNF331, ZNF346, ZNF35, ZNF385D, ZNF438, ZNF486, ZNF487, ZNF527, ZNF532, ZNF577, ZNF607, ZNF608, ZNF609, ZNF610, ZNF618, ZNF629, ZNF641, ZNF652, ZNF667, ZNF717, ZNF793, ZNF8, ZNF800, ZNF827,
ZNF90, ZNRF1, ZP4
